Organism: Homo sapiens
Source: KEA3, STRING.bind library
Content: physical partners from STRING

Interacting proteins (24):
ALG11, NUP43, PBK, ALG1L2, GYS2, TP53, GON7, LAGE3, MAP1B, GYS1, OSGEPL1, PIGA, ALG2, OSGEP, ARNT, ALG1, ALG1L1P, ERBB2, SMS, TPRKB, HIF1A, PKM, PATJ, EGLN3

Kinase: TP53RK (TP53 regulating kinase)
